Organism: Mus musculus
Source: Alliance of Genome Resources disease annotations
Evidence codes: IEA electronic annotation

Associated genes (1):
- Il31ra (interleukin 31 receptor A): implicated via orthology, IEA based on IL31RA (Hsa)

Disease: primary localized cutaneous amyloidosis 2
A primary cutaneous amyloidosis that has material basis in heterozygous mutation in the IL31RA gene on chromosome 5q11.
Identifier: DOID:0080931
Synonyms: IL31RA-RELATED CONDITION; PLCA2
Parent terms: is a primary cutaneous amyloidosis
